Transcription factor: ZNF683 (zinc finger protein 683)
Species: Homo sapiens
Database: ChEA3 tissue library, brain
Content: genes co-expressed with the factor in samples of this tissue

Co-expressed genes (300):
CTSG, RP11-257K9.8, RP11-690C23.4, DEFB123, RP11-503I22.2, H2BC2P, KRTAP5-5, TRAV27, SLC9A3P2, AC006946.12, RP11-811I15.1, TEX14BP, RP11-432M8.8, NPM1P6, RP1-96H9.5, DUSP8P2, TECTB, TRPV3, UPK3BL1, RP11-506H20.2, GPRASP3P1, MTCYBP13, CACNA1S, AP000350.6, TCP10L3,
RP5-849H19.2, RP3-428A13.1, RP11-456P18.2, RP11-8L18.2, RP11-390M11.1, MKI67P1, RP11-29H23.7, CYP2F1, CCNJP1, COX4I1P2, RP6-127F18.2, AP000620.1, DYNLT3P2, PCDHB19P, LRRIQ1, RP11-577H5.5, HRH4, BMS1P21, CC2D2A, RNASE10, HNRNPDL, NXF1, CH17-140K24.5, PNPLA8, HDHD3,
KRT42P, MS4A4E, DUX4, MRPL24, RPL7P59, RP11-552E4.2, DENND10, CH17-39B16.5, AMMECR1, SEH1L, CTC-563A5.4, SRRM1, CFAP91, POLR2J3, AC138645.2, AC110615.1, CTC-539A10.7, GTF2H2, PTGES3L, ADGRF1, CEACAM22P, DRC8, CTD-2262B20.1, RPS15AP12, RP11-71C5.2,
SRPK2P1, EEF1A1P12, RP11-3B12.4, HSPE1P22, LINC03042, MYO15A, KRTAP5-11, AC243587.1, HMGN2P5, CROCCP3, FCF1P6, FAM204A, RP11-30B1.1, GPR160, ALDH3B1, RP11-193H5.8, MYH4, PLCE1, FRS2, RPL26P35, CSNK2B, CYCSP10, SUN3, PPIAP29, DYRK4,
PSMD10P2, GOLGA6L22, DEFB134, AC110926.4, RIPOR2, RP11-325K19.2, REG3A, SIVA1, WDR64, ZNF484, CIBAR2, LAT2, RP11-925D8.1, NAPSA, SAP25, LA16C-13E4.3, ZNF711, AC114755.3, CCDC125, HMGN1P4, GNRH1, PTPN9, MAK, TRIM72, TTF2,
AC007386.3, RP11-378J18.6, SLC7A13, DAND5, LGALS14, GPR55, JAML, ICE1, RP5-1107A17.2, GUSBP4, EXOSC4, OSGEPL1, RP11-613M5.2, TMEM91, CTSW, HMGB3P17, KB-1980E6.2, KCTD9, LBX2, ACBD3, FBXW12, RP11-393K19.1, PHACTR4, GTF2H5, MGAM,
MTRNR2L7, RP11-404P21.9, ABRAXAS1, CYP3A43, EEF1A1P20, MPHOSPH10, PCCB, XDH, BTBD7P1, RP11-402K9.1, MBOAT2, HMX3, BCL7C, GOLGA2P10, CTB-50E14.5, HNRNPA1P3, TMC8, ZNF174, CGAS, GPR157, MTHFD2P1, DYNLL1P7, RP11-466H18.1, CTB-95D12.1, YTHDF2P1,
CENPE, RPS15AP25, OXGR1, RP11-89K11.1, CLPS, PCMTD1P3, RPL7P4, DAD1, RPS11P5, PALD1, FCRL2, PPIAP6, RNF214, SLITRK3, IL21R, OR1AB1P, ANKRD45, NUTM2F, HFE, RPL21, KCNH8, RPSAP52, CLSPN, CENPQ, ELF2,
RP11-876N24.1, GRAMD4P3, RP11-77B22.1, RP11-2I17.1, HAUS4P1, NCOA5, FAM168B, ZNF747, CCZ1B, ZNF382, LRMDA, PARD3B, ZNF785, LRRC37A4P, ZCRB1, RP11-798K23.5, AC002486.2, SF3A3P2, AR, FCF1P2, NDUFA8P1, RP11-635N19.2, CD84, NUF2, FYN,
F2RL3, ANKRD36BP1, MIXL1, CCT2, SUV39H2, LMOD3, TMEM105, ZNF334, RP11-334L9.1, RPL9P2, SLC2A7, RP11-144O23.22, AC092155.1, FAM227A, SCN7A, CYP4B1, ZAN, H2BC27P, DIMT1, RBM17, DAMA-236L13.20, RP11-366M4.1, MYCN, SAG, TBC1D26,
KMT2B, TRIM58, ANKUB1, ZNF274, CYP3A4, NCMAP, DEFB122, RP11-231P20.2, SACK1F, AOC1, PPARGC1B, RABEP2, H2AZ1, TAF3, ZBTB46, SPINK4, MRFAP1L1, CASP7, COX7B2, NEK8, GTSE1, GTF2IP13, PSD4, TVP23CP1, LZTS2,
PCLAF, PKHD1, PCDHGA8, NHLRC2, DNAJC2, IL6R, BZW2, TFB1M, C6orf141, FAM197Y3, RP11-154D6.2, ARSK, MISP, UGT2A1, RP11-872D17.8, NKX3-1, ACTG1P15, UBE2V1, ZNF556, AC111200.2, ZMYND8, SMC3, TCEA1P2, IGKV1OR10-1, SPATA4
